# DAMv1 lineage neuron

Organism: Drosophila melanogaster
Source: Alliance of Genome Resources curated wild-type expression

Any neuron (FBbt:00005106) that develops from some neuroblast DAMv1 (FBbt:00100498).

Genes expressed here (1):
- sim (single-minded): (first instar larval stage, immunohistochemistry) PMID:21945234; (third instar larval stage, in situ reporter) PMID:21945234; 2 more

Identifier: FBbt:00100637
Synonyms: DAMv1 lineage neuron
Parent terms: is a anterior ectoderm derivative; is a CNS neuron
